Relations of Homo sapiens ATG10 in curated interaction databases, through Pathway Commons

ATG10 interacts with ADSS2 (BioGRID) [PMID 20562859]; ATG12 (IntAct/BioGRID/HPRD) [PMID 12482611, 17353931, 26186194, 28514442, 33961781]; ATG3 (IntAct/BioGRID) [PMID 20562859]; ATG4B (IntAct/BioGRID) [PMID 20562859]; ATG5 (IntAct/BioGRID/HPRD) [PMID 12482611, 32296183]; ATG7 (IntAct/BioGRID/HPRD) [PMID 12482611, 20562859, 26186194, 28514442, 33961781]; ATXN1 (IntAct) [PMID 32814053]; CASP6 (IntAct) [PMID 32814053]; COQ8A (IntAct) [PMID 32814053]; GABARAP (IntAct) [PMID 20562859]; GABARAPL1 (IntAct) [PMID 20562859]; GABARAPL2 (IntAct) [PMID 20562859]; GNB2 (IntAct) [PMID 32814053]; HAT1 (IntAct/BioGRID) [PMID 20562859]; HIP1 (IntAct) [PMID 32814053]; IFNL2 (BioGRID) [PMID 28900156]; IRGM (BioGRID) [PMID 22174682]; KIF1B (IntAct) [PMID 32814053]; KRT85 (BioGRID) [PMID 20562859]; LAMP2 (IntAct) [PMID 32814053]; MAP1B (IntAct/BioGRID) [PMID 20562859]; MAP1LC3B (IntAct) [PMID 20562859]; MAP1LC3B2 (IntAct) [PMID 20562859]; MAP1LC3C (IntAct) [PMID 20562859]; PRKN (IntAct) [PMID 32814053].
ATG10 interacts with PRPF40A (IntAct) [PMID 32814053]; RAN (IntAct) [PMID 32814053]; RBBP7 (IntAct/BioGRID) [PMID 20562859]; RNF11 (IntAct) [PMID 32814053]; SCN2B (BioGRID) [PMID 33961781]; SNCA (IntAct) [PMID 32814053]; TOP3B (BioGRID) [PMID 35748872]; USP11 (IntAct/BioGRID) [PMID 20562859, 33961781]; USP7 (IntAct/BioGRID) [PMID 20562859].